Organism: Homo sapiens
Source: Enrichr library Jensen DISEASES
Set type: genes associated with a disease
Resource: http://diseases.jensenlab.org/

Genes (16):
CD4 CD40LG CD79A CD8A CD9 CD99 CENPV IFNG IL10 IL2 IL4 MRAP RHCE RHD TNF UBE2D1

Gene list: Toxoplasmosis
